Relations of Homo sapiens IZUMO4 in curated interaction databases, through Pathway Commons

IZUMO4 interacts with TEX101 (IntAct/BioGRID) [PMID 30097533].